negative regulation of sarcomere organization
Sus scrofa, Gene Ontology annotations

Any process that decreases the rate, frequency or extent of myofibril assembly by organization of muscle actomyosin into sarcomeres. The sarcomere is the repeating unit of a myofibril in a muscle cell, composed of an array of overlapping thick and thin filaments between two adjacent Z discs.

Identifier: GO:0060299
Synonyms: negative regulation of sarcomere organisation
Parent terms: is a negative regulation of cell development; is a negative regulation of cytoskeleton organization; is a regulation of sarcomere organization; is a negative regulation of organelle assembly; is a negative regulation of supramolecular fiber organization
Regulates: negatively regulates sarcomere organization
Aspect: biological process
Evidence codes: IEA electronic annotation

Genes annotated directly (1):
- CAV3 (caveolin 3): involved in, IEA
